Set: MLC1
Organism: Saccharomyces cerevisiae
Source: YeastEnrichr library PPI Hubs BioGRID 2018
Set type: interaction partners of the named gene

Genes (78):
BSP1, HCA4, MPS1, SRO9, MYO2, MYO4, SSB2, SEC4, KCS1, NIP1, DDR48, BUD6, SRC1, FAP1, URN1, SAW1, CRN1, RAD23, NAB2, SHE3, ISM1, NUP170, PIL1, SAM50, RAD33,
UBP3, RVS167, HSP42, PYC2, NTH2, PEA2, VAM6, KIAA1683, NAP1, MEC3, ACF2, IQGAP1, SAT4, MLC2, RPG1, MSS51, CMD1, MCM5, RGA1, SDD3, HOF1, TVP18, APC5, ATG33, AIM4,
LSP1, LAS17, SSH4, PIK1, BRE5, UBP15, STE20, SLF1, SHE4, SPB4, GIS2, ACO1, BUB1, ELF1, INH1, RKM3, SPT21, TOF2, SUP45, TOM1, SWE1, MYO1, CDC33, UBP14, RAD17,
IQG1, MLC1, DHH1
